Compound: CGS-27023
Species: Homo sapiens
Database: Probes & Drugs

Targets (6):
- LEF: biochemical pActivity 5.92
- MMP13 (matrix metallopeptidase 13): biochemical pActivity 8.81
- MMP9 (matrix metallopeptidase 9): biochemical pActivity 8.14
- MMP2 (matrix metallopeptidase 2): biochemical pActivity 8.34
- MMP3 (matrix metallopeptidase 3): biochemical pActivity 7.37
- MMP1 (matrix metallopeptidase 1): biochemical pActivity 7.43
